F-actin monooxygenase activity
Gallus gallus, Gene Ontology annotations

Catalysis of the reaction: L-methionyl-[F-actin] + NADPH + O2 + H+ = L-methionyl-(R)-S-oxide-[F-actin] + NADP+ + H2O.

Identifier: GO:0120501
Parent terms: is a oxidoreductase activity, acting on paired donors, with incorporation or reduction of molecular oxygen, NAD(P)H as one donor, and incorporation of one atom of oxygen
Aspect: molecular function
Evidence codes: IEA electronic annotation

Genes annotated directly (3):
- MICAL1 (microtubule associated monooxygenase, calponin and LIM domain containing 1): enables, IEA
- MICAL3 (microtubule associated monooxygenase, calponin and LIM domain containing 3): enables, IEA
- MICAL2 (microtubule associated monooxygenase, calponin and LIM domain containing 2): enables, IEA
